IkappaB kinase complex binding
Sus scrofa, Gene Ontology annotations

Binding to a IkappaB kinase complex.

Identifier: GO:0106137
Parent terms: is a protein-containing complex binding
Aspect: molecular function
Evidence codes: IEA electronic annotation

Genes annotated directly (1):
- MAP3K13 (mitogen-activated protein kinase kinase kinase 13): enables, IEA
